Organism: Homo sapiens
Source: Harmonizome dataset COSMIC Cell Line Gene CNV Profiles
Set type: cell line
Association: gene-cell line associations by copy number variation of gene across cell lines
Measurement: copy number variation by microarray

High copy number (72):
NSMCE1, KDM8, C16orf82, JUP, ENDOU, YAF2, MIR4698, VDR, PRICKLE1, COL2A1, ZCRB1, PPHLN1, TMEM106C, RAPGEF3, SLC48A1, PCED1B-AS1, HDAC7, RPAP3, LASP1NB, MLLT6, SNORA21, RPL23, LASP1, EPOP, SRCIN1,
MIR4727, MIR4726, SPMAP1, ARHGAP23, MIR4734, RAPGEFL1, PCGF2, PIP4K2B, WIPF2, PSMB3, CISD3, FBXO47, CWC25, CASC3, PPP1R1B, STARD3, TCAP, PNMT, ERBB2, MIR4728, GRB7, PGAP3, MIEN1, IKZF3, ADAMTS20,
GXYLT1, RNY5, TWF1, IRAK4, PLEKHA8P1, PUS7L, AMIGO2, PCED1B, DBX2, SCAF11, ANO6, ARID2, LINC00938, SLC38A2, RACGAP1P1, SLC38A1, SLC38A4, PDZRN4, TMEM117, NELL2, CNTN1, MUC19

Low copy number (13):
MIR570, MYH9, SDHAP2, KIR2DS4, KIR2DL1, KIR2DL3, KIR2DL4, KIR3DL1, PNPLA4, MACROD2, MACROD2-AS1, DMD, STS

Gene set: ESO26
cell line derived from -666 (Catalogue of Somatic Mutations In Cancer)
